Organism: Xenopus tropicalis
Source: Alliance of Genome Resources disease annotations
Evidence codes: IEA electronic annotation

Associated genes (1):
- vkorc1 (vitamin K epoxide reductase complex, subunit 1): implicated via orthology, IEA based on Vkorc1 (Rno)

Further genes annotated to more specific terms (1):
- f9 (coagulation factor 9)

Disease: warfarin sensitivity
An inherited metabolic disorder that is characterized by a low tolerance for the drug warfarin.
Identifier: DOID:0080666
Synonyms: coumarin sensitivity
Parent terms: is a autosomal dominant disease; is a inherited metabolic disorder
Child terms with annotated genes: X-linked warfarin sensitivity (1)
